Organism: Canis lupus familiaris
Source: Gene Ontology annotations
Aspect: biological process
Evidence codes: IEA electronic annotation

Genes annotated directly (1):
- RILP (Rab interacting lysosomal protein): involved in, IEA

GO term: intralumenal vesicle formation
The invagination of the endosome membrane and resulting formation of a vesicle within the lumen of the endosome.
Identifier: GO:0070676
Synonyms: endosome membrane budding
Parent terms: is a vesicle budding from membrane; is a endosome organization
